Disease: hypogonadotropic hypogonadism 16 with or without anosmia
Species: Drosophila melanogaster
Database: Alliance of Genome Resources disease annotations
Description: A hypogonadotropic hypogonadism that has material basis in mutation in the SEMA3A gene on chromosome 7, sometimes in association with mutations in other genes.
Identifier: DOID:0090080
Synonyms: HH16; SEMA3A-RELATED CONDITION
Parent terms: is a autosomal dominant disease; is a hypogonadotropic hypogonadism; is a Olfaction Disorders
Evidence codes: IEA electronic annotation

Associated genes (1):
- Sema2a (Semaphorin 2a): implicated via orthology, IEA based on SEMA3A (Hsa)
